Glycine N-methyltransferase deficiency
Homo sapiens, Enrichr library Rare Diseases GeneRIF ARCHS4 Predictions

Set type: genes associated with a disease
Resource: https://www.ncbi.nlm.nih.gov/gene/about-generif

Genes (200):
ABCB4, ANGPTL3, OIT3, HRG, C8A, C9, SLCO1B3, ARG1, SEPHS2, UGT1A3, FCN2, GLYATL1, SARDH, CES1, CYP2E1, C6, FGL1, ORM1, CYP2A6, CYP2D6, C4A, CYP8B1, UGT1A4, HMGCS2, OTC,
FTCD, AMDHD1, A1CF, BAAT, CYP27A1, FGG, CFH, DMGDH, ADH4, FGB, PLG, G6PC1, SLC39A14, ORM2, VTN, CFB, TF, SLC10A1, AADAC, HSD17B6, APOC2, ACOT12, TAT, RP11-35N6.6, GJB1,
SLC22A7, SLC38A3, APOH, AZGP1P1, SLC2A2, CYP2C8, HPR, RGN, F11, POR, AKR1C4, HPX, BHMT, SLC22A10, CERS2, C2, SEC16B, FMO3, ITIH3, SLC25A47, MST1, HPN, SERPINA4, KLKB1, ABCG5,
MBL2, CYP2C19, F2, UGT2B10, CFHR4, CYP4A22, MASP2, CYP4A11, F12, ANG, APOC4-APOC2, CYP4F2, SHMT1, MLXIPL, PROC, AGT, C3P1, APOA5, HAO2, MTND4P20, CFHR5, CYP2C9, ABCG8, MAT1A, ADH1A,
C4B, STEAP3, ITIH1, HP, SERPINC1, ITIH2, SERPINA1, ADH1C, AGXT2, C4BPA, SDS, UGT2B7, PRODH2, RP5-966M1.6, UROC1, MST1P2, CFHR3, GLYAT, ASGR2, HGFAC, SERPIND1, PCK1, TMPRSS6, IGFALS, KNG1,
SLC22A1, SORD, APOC3, AFM, INHBC, PCK2, C3, PGLYRP2, ASGR1, OSGIN1, AMBP, ITIH4, APOF, F9, C8B, PLGLB2, CFHR1, NAT2, SLCO1B1, AOX1, SAA4, BHMT2, CPB2, ACOX2, C5,
ACSM5, F7, LPA, GBP7, RP4-608O15.3, ALDH4A1, HABP2, HPD, EHHADH, HAO1, PIPOX, APOC4, RBP4, PAH, APCS, ABCB11, SLC28A1, GYS2, GCKR, SAA2-SAA4, A1BG, TDO2, GLYCTK, DCXR, DPYS,
F13B, ACSM2A, NR1I2, ADH6, ADH1B, UGT2B4, EPHX1, TFR2, CYP2B6, RBP5, PC, GNMT, APOC1, CFHR2, FGA, SLC27A2, SERPINF2, MTARC2, ASL, PON1, ALB, HGD, ACSM2B, AGXT, CYP2C18
